Organism: Homo sapiens
Source: Harmonizome dataset Pathway Commons Protein-Protein Interactions
Set type: interacting protein
Association: protein-protein associations from low-throughput or high-throughput protein-protein interaction data
Measurement: association by data aggregation

Genes (378):
AARS1, ABCD1, ACLY, ACOT8, ACTG1, ACTG2, ACTN1, ACTN2, ACTN3, ACTN4, ADK, AFG3L2, AGPAT5, AHCY, AIMP1, ALAD, ALDH18A1, ALDH1L2, ALDH2, AP1B1, AP2B1, AP3B1, APEH, APP, ARHGAP4,
ARHGEF2, ARHGEF7, ATAD1, ATAD3A, ATAD3C, ATG7, ATL3, ATP1A1, ATP1A2, ATP1A3, ATP1A4, ATP2A1, ATP2A2, ATP2A3, ATP2B1, ATP2B2, ATP2B3, ATP2B4, ATP4A, ATP5F1B, ATP6V1A, ATP6V1B2, ATP6V1H, ATXN10, BABAM2,
BAG6, BUB3, BZW2, CAMK2D, CAND1, CANX, CAP1, CAPN2, CAPZA1, CARD9, CAT, CCT2, CCT3, CCT5, CCT6A, CCT7, CCT8, CDC37, CHI3L1, CKAP4, CLGN, CLTC, CNOT10, CNOT11, CNOT3,
COLGALT1, COPA, COPB1, COPB2, COPE, COPG1, COPG2, CORO7, CPSF6, CPT1A, CSDE1, CSE1L, CSTF3, CTPS1, CTPS2, CUL4A, CUL4B, CYFIP1, CYFIP2, CYRIA, CYRIB, DARS1, DCTN2, DDB1, DDOST,
DHCR24, DHCR7, DHX15, DHX9, DLST, DNAJA1, DNAJA2, DNAJC9, DNM1, DNM1L, DNM2, DNM3, DOCK8, DPYSL2, DYNC1I2, DYNC1LI2, EEF1D, EEF1G, EEF2, EFTUD2, EIF3B, EIF3D, EIF3F, EIF3H, EIF4A1,
EIF4A2, EIF4G1, EIF4G3, ELMO2, ERGIC3, ERLIN1, ERLIN2, ESYT1, ESYT2, EXOC5, FAF1, FAF2, FAR1, FASN, FDFT1, FKBP8, GALK1, GARS1, GART, GFPT1, GFPT2, GMPS, GNA12, GNA13, GNAI2,
GNAI3, GNAL, GNAO1, GNAS, GNAT3, GRK2, GRK3, H4C6, HADHA, HADHB, HARS1, HAT1, HEATR3, HIRIP3, HNRNPD, HNRNPH1, HNRNPM, HNRNPR, HSP90AA1, HSP90AA2P, HSP90AA4P, HSP90AB1, HSP90AB2P, HSP90AB4P, HSP90B1,
HSPA4, HSPA9, HSPD1, IARS1, IDE, IDH1, IDH2, IKBIP, IKBKB, IKBKG, ILKAP, IMMT, IMPDH2, IPO5, IPO7, IPO8, IPO9, ITGB2, JMJD6, KARS1, KCTD12, KHSRP, KIF5A, KIF5B, KIF5C,
KLC1, KPNB1, KTN1, LANCL1, LARS1, LCP1, LMAN2, LPCAT1, LPCAT2, LRPPRC, LRRC8C, LUC7L2, M6PR, MAPK1, MARS1, MCM2, MCM4, MCM6, MOGS, MSH2, MTA2, MYC, MYH9, MYO1E, MYO1F,
NCAPG, NCKAP1L, NCSTN, NDUFS1, NEK9, NIBAN1, NOMO1, NONO, NRDC, NSF, NUCLEOLIN, OGDH, OGDHL, OLA1, OPLAH, OTULINL, PABPC1, PABPC3, PABPC4, PACSIN1, PACSIN2, PACSIN3, PAICS, PAWR, PCBP1,
PCBP2, PDCD6IP, PDHA1, PDHB, PDIA6, PFKL, PFKP, PHGDH, PLAA, PLIN3, PLOD1, PLS1, PLS3, POLD1, PPA2, PPAT, PPM1G, PPP1CA, PPP1CB, PPP1CC, PPP2CB, PPP2R2A, PPT1, PRKACA, PRKACB,
PRKAG1, PRKCD, PRKDC, PRMT1, PRMT5, PRR4, PSMC3, PSMC4, PSMC5, PSMC6, PSMD1, PSMD11, PSMD12, PSMD13, PSMD14, PSMD2, PSMD3, PSMD6, PSMD7, PSTPIP1, PTK2B, QARS, RARS1, RBBP4, RNH1,
RNPEP, RO60, RPLP0, RPS6KA1, RPS6KA2, RPS6KA3, RRM1, SART3, SCAMP3, SCCPDH, SCFD2, SCYL1, SDHA, SEC23A, SEC23B, SEC24D, SEC63, SERPINB8, SERPINH1, SF3A1, SFXN3, SH3BP1, SHMT1, SLC1A5, SLC25A12,
SLC25A13, SLC25A24, SLC3A2, SLC7A5, SMARCB1, SQOR, SRPRA, STAT3, STXBP2, SUMO2, SUN2, SURF4, SYNCRIP, TARS1, TECR, THUMPD3, TIMM50, TMPO, TNF, TNPO1, TNPO2, TPP1, TRAP1, TRIM28, TRIP13,
TTC1, TUBAL3, TUBB1, TUBB3, TUBB4A, TUBB8, TUFM, UBA1, UBA7, UBC, UBE3C, UQCRC2, USP15, VARS1, VCP, VDAC2, VPS35, WASHC5, WDR77, XPO1, XPO4, XPO7, XPOT, XRCC4, XRCC5,
XRCC6, ZMPSTE24, ZWILCH

Set: CARS
cysteinyl-tRNA synthetase. This gene encodes a class 1 aminoacyl-tRNA synthetase, cysteinyl-tRNA synthetase. Each of the twenty aminoacyl-tRNA synthetases catalyzes the aminoacylation of a specific tRNA or tRNA isoaccepting family with the cognate amino acid. This gene is one of several located near the imprinted gene domain on chromosome 11p15.5, an important tumor-suppressor gene region. Alterations in this region have been associated with Beckwith-Wiedemann syndrome, Wilms tumor, rhabdomyosarcoma, adrenocortical carcinoma, and lung, ovarian and breast cancers. Alternative splicing of this gene results in multiple transcript variants. [provided by RefSeq, Aug 2010] (NCBI Entrez Gene Database, 833)
Link: http://www.ncbi.nlm.nih.gov/gene/833
